cellular response to mercury ion
Macaca mulatta, Gene Ontology annotations

Any process that results in a change in state or activity of a cell (in terms of movement, secretion, enzyme production, gene expression, etc.) as a result of a mercury ion stimulus.

Identifier: GO:0071288
Synonyms: cellular response to mercuric ion; cellular response to mercury
Parent terms: is a response to mercury ion; is a cellular response to metal ion
Aspect: biological process
Evidence codes: IEA electronic annotation

Genes annotated directly (1):
- AQP2 (aquaporin 2): involved in, IEA
